iron chelate transmembrane transporter activity
Escherichia coli K-12, Gene Ontology annotations

Enables the transfer of an iron chelate from one side of a membrane to the other. An iron chelate is a heterocyclic compound having a metal ion attached by coordinate bonds to at least two nonmetal ions.

Identifier: GO:0015603
Parent terms: is a transmembrane transporter activity
Child terms with annotated genes: siderophore-iron transmembrane transporter activity (17); ABC-type ferric-enterobactin transporter activity (1); ABC-type ferric hydroxamate transporter activity (1)
Aspect: molecular function
Evidence codes: IMP mutant phenotype

Genes annotated directly (2):
- fecC (ferric citrate ABC transporter membrane subunit FecC): enables, IMP PMID:17660286
- fecD (ferric citrate ABC transporter membrane subunit FecD): enables, IMP PMID:17660286

Further genes annotated to more specific terms (17):
acrB cirA entS fecA fecE fepA fepC fepD fepE fepG fhuA fhuB fhuC fhuE fiu pqqU tolC
